Organism: Candida tropicalis MYA-3404
Source: Gene Ontology annotations
Aspect: biological process
Evidence codes: IEA electronic annotation

Genes annotated directly (1):
- OPT7 (Opt7p): acts upstream of or within, IEA

GO term: glutathione transmembrane transport
A process in which glutathione is transported across a membrane.
Identifier: GO:0034775
Synonyms: glutathione membrane transport; transmembrane glutathione transport
Parent terms: is a glutathione transport; is a tripeptide transmembrane transport
